Gene list: PMC9908924-41467 2023 36246 MOESM4 ESM.xlsx-Supplementary Data 2-DUB ZUP1
Species: Homo sapiens
Database: Enrichr library Rummagene transcription factors
Study: PMC9908924
Set type: gene sets mined from supplementary tables of open-access papers
Resource: https://rummagene.com/

Genes (57):
- USP21 (ubiquitin specific peptidase 21)
- CYLD (CYLD lysine 63 deubiquitinase)
- OTUD7B (OTU deubiquitinase 7B)
- JOSD2 (Josephin domain containing 2)
- USP10 (ubiquitin specific peptidase 10)
- USP32 (ubiquitin specific peptidase 32)
- MINDY4 (MINDY lysine 48 deubiquitinase 4)
- USP20 (ubiquitin specific peptidase 20)
- USP47 (ubiquitin specific peptidase 47)
- MINDY3 (MINDY lysine 48 deubiquitinase 3)
- USP5 (ubiquitin specific peptidase 5)
- USP16 (ubiquitin specific peptidase 16)
- OTUD1 (OTU deubiquitinase 1)
- USP15 (ubiquitin specific peptidase 15)
- USP14 (ubiquitin specific peptidase 14)
- UCHL3 (ubiquitin C-terminal hydrolase L3)
- USP9X (ubiquitin specific peptidase 9 X-linked)
- UCHL5 (ubiquitin C-terminal hydrolase L5)
- USP4 (ubiquitin specific peptidase 4)
- USP30 (ubiquitin specific peptidase 30)
- USP7 (ubiquitin specific peptidase 7)
- USP37 (ubiquitin specific peptidase 37)
- OTUD6B (OTU deubiquitinase 6B)
- USP3 (ubiquitin specific peptidase 3)
- OTUD5 (OTU deubiquitinase 5)
- USP48 (ubiquitin specific peptidase 48)
- OTUB1 (OTU deubiquitinase, ubiquitin aldehyde binding 1)
- OTUD7A (OTU deubiquitinase 7A)
- USP38 (ubiquitin specific peptidase 38)
- USP43 (ubiquitin specific peptidase 43)
- USP28 (ubiquitin specific peptidase 28)
- BAP1 (BRCA1 associated deubiquitinase 1)
- OTUB2 (OTU deubiquitinase, ubiquitin aldehyde binding 2)
- JOSD1 (Josephin domain containing 1)
- USP2 (ubiquitin specific peptidase 2)
- USP34 (ubiquitin specific peptidase 34)
- OTUD4 (OTU deubiquitinase 4)
- USP25 (ubiquitin specific peptidase 25)
- OTUD3 (OTU deubiquitinase 3)
- YOD1 (YOD1 deubiquitinase)
- USP24 (ubiquitin specific peptidase 24)
- VCPIP1 (valosin containing protein interacting protein 1)
- USP40 (ubiquitin specific peptidase 40)
- USP8 (ubiquitin specific peptidase 8)
- USP42 (ubiquitin specific peptidase 42)
- ATXN3 (ataxin 3)
- USP33 (ubiquitin specific peptidase 33)
- USP36 (ubiquitin specific peptidase 36)
- USP19 (ubiquitin specific peptidase 19)
- UCHL1 (ubiquitin C-terminal hydrolase L1)
- USP31 (ubiquitin specific peptidase 31)
- USP11 (ubiquitin specific peptidase 11)
- USP46 (ubiquitin specific peptidase 46)
- USP6 (ubiquitin specific peptidase 6)
- ZRANB1 (zinc finger RANBP2-type containing 1)
- USP22 (ubiquitin specific peptidase 22)
- USP35 (ubiquitin specific peptidase 35)
